# GATA3 (GATA binding protein 3)

Organism: Homo sapiens
Source: ChEA3 tissue library, colon
Content: genes co-expressed with the factor in samples of this tissue

Co-expressed genes (300):
TRAT1, DOK2, RASGRP2, CD6, TCF7, LCK, GPSM3, S1PR4, TRBC2, ARHGAP45, CORO1A, GZMM, TBC1D10C, C16orf54, FAM78A, RGS19, RNF166, TRBC1, CD37, C11orf21, LIMD2, TRBV7-9, ARHGEF1, KCNAB2, ARMH1,
PIK3CD, FGD3, RGS14, FCMR, LTB, RASAL3, LAT, PSTPIP1, TRBV4-1, CD40LG, ITGAL, MYO1G, WAS, TSPAN32, IL2RB, ARHGAP25, TRAV14DV4, ARHGDIB, TRAC, ARHGAP9, SEPTIN1, NCF1B, STK10, DEF6, SAP25,
ARHGAP30, BIN2, SIPA1, FMNL1, ACAP1, RASA3, TMC8, GIMAP7, NCF1C, MAL, APBB1IP, TRAV12-1, CD3D, LEF1, NLRP1, IPCEF1, GIMAP1-GIMAP5, TRAV21, TRAV8-4, MOB3A, TRBV6-6, TRAF3IP3, SASH3, TRAV8-1, RP11-1094M14.8,
CCND3, PLCB2, ANXA2R, RIN3, EVL, FUT7, PPM1M, PTPN6, SEMA4D, TRGC1, RAC2, RAB37, RIPOR2, TRGC2, AGAP2, ADAM8, CDC42SE1, MLC1, CX3CR1, TRAV12-2, TBX21, P2RY8, NRGN, GIMAP4, PTCRA,
LRCH4, ITGB2, FGR, MATK, TESPA1, ITGB7, KLRF1, ADGRE5, CCR7, ICAM3, SELL, ANKRD13D, OLIG1, OSCAR, LSP1, CCM2, TRBV12-4, DPEP2, PARVG, EOMES, TRBV21-1, R3HDM4, PPP1R18, GRAP2, VAV1,
CD2, TRGV10, S1PR5, CD7, CARD11, ARHGAP4, HCLS1, SH2D1B, RUNX3, SH2D3C, NFE2, CLEC2D, CERKL, TRBV10-3, TRBV6-1, CYTH4, ARRB2, CD8A, FRAT1, SELPLG, LINGO3, TRDC, HVCN1, FES, JAK3,
RASSF5, AGER, CD48, CARMIL2, GATA1, AKNA, GMFG, FYB1, MYO1F, COTL1, GPR25, TRAV5, SPI1, TTC24, PACS1, MSL3, CSK, CTSW, CORO7, SUSD3, ZNF467, BCL11B, IKZF1, GP9, FCRL6,
PVRIG, PRKCB, KLRK1, CD8B, TRBV19, TRAV6, TMEM71, UCP2, LRRC25, PHOSPHO1, CFP, GYPC, C19orf38, SSTR3, CD5, VSIR, TRBV18, PTPRCAP, TREML1, CD28, LYL1, TGFB1, IGHD, ZNF671, NCF1,
ZAP70, LST1, ARAP1, CXorf65, ABTB1, FGFBP2, LAPTM5, TUBB1, HLA-E, MRTFA, NCF2, RARA, HLA-C, CRIP3, CNN2, CD53, TRGV9, PPBP, ALOX5, FCER2, GLT1D1, WIPF1, CYFIP2, ITGAM, CD3E,
RHOG, CLEC12A, NFAM1, LAT2, SHKBP1, ACRBP, ZDHHC18, TRBV24-1, INPP5D, SIGLEC5, PIK3R5, SLAMF6, NLRC3, RP11-75L1.2, PREX1, ICOS, GRK6, DENND4B, ATG16L2, LCP1, MNDA, THEMIS2, TRAV24, TREML2, PCP2,
CD79B, KLRC4-KLRK1, RGS18, HCK, TRAV10, FCN1, YPEL3, LY6G6F, PRAM1, EVI2A, CD247, CPPED1, RASGRP4, LILRA2, SLC46A2, EMP3, CAMK4, SPOCK2, OR52K3P, CCR3, MAP3K7CL, RP4-669L17.8, CCR9, MSX2P1, MFNG,
PLEKHO2, LPAR2, RP11-564A8.8, HRH2, ITK, DGKZ, FERMT3, CNPY3, FOLR3, GLIPR2, CDKN2D, CLEC2B, RCSD1, CTD-2545M3.6, HK3, PCED1B, CXCR5, SNN, RASSF2, IL16, ABCA7, TRBV30, TRAV41, CMTM2, ADCY7
